Organism: Homo sapiens
Source: Gene Ontology annotations
Aspect: cellular component
Evidence codes: IBA biological aspect of ancestor; IDA direct assay; IEA electronic annotation; IPI physical interaction; TAS traceable author statement

Genes annotated directly (13):
- RMRP (RNA component of mitochondrial RNA processing endoribonuclease): part of, IEA
- RPP30: part of, IDA PMID:16723659; IPI PMID:16723659
- RPP38: part of, IPI PMID:16723659; IEA
- POP5: part of, IDA PMID:16723659; IPI PMID:16723659; IBA
- RPP40: part of, IPI PMID:16723659; IBA
- RMP24: part of, IPI PMID:16723659; IDA PMID:40413743
- RMP64: part of, IPI PMID:16723659; IDA PMID:40413743
- POP4: part of, TAS PMID:10352175; IPI PMID:16723659; IEA; IBA
- RPP25: part of, IDA PMID:16723659; IPI PMID:16723659; IBA
- POP7: part of, IDA PMID:16723659; IPI PMID:16723659; IEA
- RPP14: part of, IPI PMID:16723659
- POP1: part of, IDA PMID:16723659; IPI PMID:16723659; IDA PMID:8918471; IEA; 1 more
- RPP25L: part of, IBA

Complexes and other annotated entities (8):
- partial RNA component of mitochondrial RNA processing endoribonuclease: part of, IEA
- miscellaneous RNA: part of, IEA
- RNA component of NAase MRP: part of, IEA
- RNase MRP RNA component: part of, IEA
- non-protein coding lnc-ARHGEF39-1:3: part of, IEA
- non-protein coding lnc-IFT74-10:1: part of, IEA
- LHRI_LNC1489.1: part of, IEA
- novel transcript: part of, IEA

GO term: ribonuclease MRP complex
A ribonucleoprotein complex that contains an RNA molecule of the snoRNA family, and cleaves the rRNA precursor as part of rRNA transcript processing. It also has other roles: In S. cerevisiae it is involved in cell cycle-regulated degradation of daughter cell-specific mRNAs, while in mammalian cells it also enters the mitochondria and processes RNAs to create RNA primers for DNA replication.
Identifier: GO:0000172
Synonyms: ribonuclease mitochondrial RNA processing complex; RNase MRP complex
Parent terms: is a sno(s)RNA-containing ribonucleoprotein complex; is a endoribonuclease complex
